DCHS2 (Homo sapiens): relations recorded in MSigDB transcription factor motif sets

DCHS2 has its expression controlled by FOXA2; FOXM1; HAND1; HMGA1; MAZ; MYOD1; NF1; NR3C1; PAX4; TAL1; TCF3; VDR; ZEB1.